Organism: Homo sapiens
Source: Harmonizome dataset DISEASES Experimental Gene-Disease Association Evidence Scores
Set type: disease
Association: gene-disease associations by integrating evidence from experimental studies
Measurement: genetic association by data aggregation from genome-wide association and other genetic association studies

Genes (9):
HLA-DRB1, DEFA1B, APOL1, MTMR3, HLA-A, TNFSF13, TNFSF12, MPDU1, ACOXL

Set: glomerulonephritis
A nephritis that causes inflammation of the glomeruli located_in kidney. (Human Disease Ontology, DOID_2921)
